pyridine
Homo sapiens, Harmonizome dataset CTD Gene-Chemical Interactions

An azaarene comprising a benzene core in which one -CH group is replaced by a nitrogen atom. It is the parent compound of the class pyridines. (Chemical Entities of Biological Interest Ontology, CHEBI_16227)

Link: http://ctdbase.org/detail.go?type=chem&acc=C023666
Set type: chemical
Association: gene-chemical associations by manual literature curation
Measurement: association by literature curation

Genes (11):
KCNH2, ALAS1, CYP1A2, HMOX1, TDO2, GRIN2B, INS, CD86, CYP2E1, CYP3A4, CYP1A1
